Organism: Homo sapiens
Source: Alliance of Genome Resources disease annotations
Evidence codes: IAGP association of genotype and phenotype; IEA electronic annotation

Associated genes (2):
- APOA5 (apolipoprotein A5): implicated, IAGP
- APOC2 (apolipoprotein C2): implicated via orthology, IEA based on apoc2 (Dre)

Disease: hyperlipoproteinemia type IV
A hypertriglyceridemia disorder, often with autosomal dominant inheritance. It is characterized by the persistent elevations of plasma TRIGLYCERIDES, endogenously synthesized and contained predominantly in VERY-LOW-DENSITY LIPOPROTEINS (pre-beta lipoproteins). In contrast, the plasma CHOLESTEROL and PHOSPHOLIPIDS usually remain within normal limits.
Identifier: DOID:1172
Synonyms: carbohydrate inducible hyperlipemia; endogenous hyperlipidaemia; familial hyperlipoproteinemia type 4; Familial Type IV Hyperlipoproteinemia; Fredrickson type IV hyperlipoproteinemia; Fredrickson type IV lipidaemia
Parent terms: is a Hypertriglyceridemia; is a Hyperlipoproteinemias
